Gene set: WSB2
Species: Homo sapiens
Database: Enrichr library BioPlex 2017
Set type: proteins that physically interact with the named protein or belong to its complex
Resource: http://bioplex.hms.harvard.edu/

Genes (16):
ACIN1, AMBRA1, ARIH2, CCDC9, CLASRP, CUL5, DDA1, ISY1, NCBP3, NKTR, PNN, RNPS1, SNIP1, SUPT6H, UBB, ZC3H14
